Organism: Homo sapiens
Source: Enrichr library Pfam Domains 2019
Set type: genes whose proteins contain a domain or belong to a family
Resource: https://pfam.xfam.org/

Genes (28):
CNBP, CPSF4, ERVK-10, ERVK-19, ERVK-21, ERVK-24, ERVK-5, ERVK-6, ERVK-7, ERVK-8, ERVK-9, HERVK_113, LIN28A, LIN28B, RBM4, RBM4B, RTL3, SF1, TUT4, TUT7, ZCCHC13, ZCCHC14, ZCCHC2, ZCCHC3, ZCCHC7,
ZCCHC8, ZCCHC9, ZCRB1

Gene set: zf-CCHC
